# GO0006508 proteolysis

Organism: Homo sapiens
Source: miEAA, miRWalk GO mature

microRNAs (154):
hsa-miR-769-3p hsa-miR-130b-3p hsa-miR-497-5p hsa-miR-328-3p hsa-miR-425-3p hsa-miR-505-5p hsa-miR-30a-5p hsa-miR-423-3p hsa-let-7d-3p hsa-miR-22-3p hsa-miR-298 hsa-miR-423-5p hsa-miR-744-5p hsa-miR-320c hsa-miR-23b-3p hsa-miR-361-5p hsa-miR-34a-5p hsa-miR-375-3p hsa-miR-615-3p hsa-miR-27b-3p hsa-miR-24-3p hsa-miR-335-5p hsa-miR-1909-5p hsa-miR-320a-3p hsa-miR-200a-3p
hsa-miR-1296-5p hsa-miR-210-3p hsa-miR-25-3p hsa-miR-125a-5p hsa-miR-421 hsa-miR-193b-3p hsa-miR-126-5p hsa-miR-15a-5p hsa-miR-146a-5p hsa-miR-320b hsa-miR-122-5p hsa-miR-520b-3p hsa-miR-324-3p hsa-miR-103a-3p hsa-miR-26b-5p hsa-miR-128-3p hsa-miR-124-3p hsa-miR-149-5p hsa-miR-340-5p hsa-miR-18a-5p hsa-miR-181a-5p hsa-miR-106b-5p hsa-miR-96-5p hsa-miR-548b-3p hsa-miR-1229-3p
hsa-miR-28-5p hsa-miR-221-3p hsa-miR-378a-3p hsa-miR-503-5p hsa-miR-125b-5p hsa-miR-181d-5p hsa-miR-222-3p hsa-miR-100-5p hsa-miR-454-3p hsa-miR-19b-3p hsa-miR-183-5p hsa-miR-21-5p hsa-miR-331-3p hsa-miR-98-5p hsa-miR-30b-5p hsa-miR-378a-5p hsa-miR-652-3p hsa-miR-642a-5p hsa-miR-296-3p hsa-miR-192-5p hsa-miR-29c-3p hsa-miR-204-5p hsa-miR-1301-3p hsa-miR-31-5p hsa-mir-31
hsa-let-7c-5p hsa-miR-126-3p hsa-miR-133a-3p hsa-miR-708-3p hsa-miR-106b-3p hsa-miR-99a-5p hsa-miR-92b-3p hsa-miR-17-5p hsa-miR-140-5p hsa-miR-20a-5p hsa-miR-132-3p hsa-miR-145-5p hsa-miR-425-5p hsa-let-7a-3p hsa-miR-10a-5p hsa-miR-197-3p hsa-miR-502-3p hsa-miR-143-3p hsa-miR-1226-3p hsa-miR-338-3p hsa-let-7e-5p hsa-miR-451a hsa-miR-1287-5p hsa-miR-935 hsa-miR-93-3p
hsa-miR-181b-5p hsa-miR-219a-5p hsa-miR-1303 hsa-miR-671-5p hsa-let-7f-5p hsa-miR-142-3p hsa-miR-30c-5p hsa-miR-769-5p hsa-miR-520e-3p hsa-miR-10b-5p hsa-miR-424-5p hsa-miR-93-5p hsa-miR-512-3p hsa-miR-29a-3p hsa-miR-27a-3p hsa-miR-138-5p hsa-miR-30d-5p hsa-miR-18a-3p hsa-miR-505-3p hsa-miR-16-5p hsa-miR-155-5p hsa-miR-181c-3p hsa-miR-29b-3p hsa-miR-107 hsa-miR-32-5p
hsa-miR-454-5p hsa-miR-186-5p hsa-miR-146b-5p hsa-miR-1260b hsa-miR-339-5p hsa-miR-1-3p hsa-miR-301a-3p hsa-miR-92a-3p hsa-miR-224-5p hsa-miR-19b-1-5p hsa-miR-346 hsa-miR-516a-5p hsa-let-7a-5p hsa-miR-148b-3p hsa-let-7b-5p hsa-miR-941 hsa-miR-196a-5p hsa-miR-9-5p hsa-let-7d-5p hsa-miR-191-3p hsa-miR-215-5p hsa-miR-484 hsa-miR-130a-3p hsa-miR-877-3p hsa-miR-30e-3p
hsa-miR-101-3p hsa-miR-26a-5p hsa-miR-877-5p hsa-miR-7-5p
